# HIF1A (hypoxia inducible factor 1 subunit alpha)

Organism: Homo sapiens
Source: ChEA3 tissue library, ovary
Content: genes co-expressed with the factor in samples of this tissue

Co-expressed genes (300):
CHST3, MAP3K5, PCNX1, DHCR24, ZFAND5, KIF13B, ACSL4, FHOD3, APPL2, KLHL4, HMGCR, CUL4B, OCRL, STAR, ECE1, TAB3, SMARCA1, MGARP, TCAF1, SLC47A1, DPYSL3, MBOAT4, HSD11B1, ADAMTS9, PRKAR2B,
GASK1B, SPHKAP, CTB-50E14.5, SLC6A6, LACC1, SLC46A3, RP11-1113L8.2, PTGS2, FKBP5, ALDH3A2, PRRG1, NR5A2, RP11-815D16.1, HSD3B2, PRKX, ZNF189, TMEM229A, RPL17P46, TMEM200A, IL6ST, AC013461.1, ELOVL5, ST3GAL4, AMOTL1, CCKBR,
BNIP3L, TNFSF11, CCDC69, RTL9, INHA, GLDN, PORCN, RP5-1055C14.6, UGP2, THBS4, ITPR1, CSGALNACT1, RHOU, C2CD2, ZEB2, GREB1, CYP11A1, HSD3BP1, GNS, CMAS, TMX4, HS2ST1, SCARB1, ALAD, CYP51A1P2,
PXYLP1, SORBS2, DCAF12L2, LCN9, RNF14, CPM, SCD, SEMA3A, MYO1B, USP13, PAM, PLA2G4A, AQP2, CDC14B, NT5C1A, MRO, WIPF3, RDX, ME2, MSMO1, HPCAL4, FNDC4, ATP1A1, GATA4, NOBOX,
FLRT2, JADE1, ADORA2BP1, C3orf36, AADAC, CYP51A1, PLP1, ABHD5, TECRL, SERPINE2, RUNX2, RP11-12D5.2, IRAK3, GRB14, PROK1, FUT4, NPTX2, TGM4, MFSD6, PEG3, RAPGEF4, ELK1, ARHGAP20, GREB1L, CITED1,
FOS, SETDB2, NPY2R, HDC, MMD, CHST7, TCAF2P1, CD99, SRPX, RGL1, RHOB, VCF1, SERINC1, NEK7, GATA6, GPC6, WI2-1896O14.1, MCL1, PCGF5, HSPG2, RAB11FIP3, PHF10, BBS12, CYP2AB1P, TMEM150C,
PTPN21, GAPDHP74, ITPRID2, AOC3, PRKCH, ACP3, PPM1L, WDR44, EDEM1, NREP, SLCO2A1, PANX1, RHOBTB1, PTPRN, SMC6, HMGCS1, GPAT3, SERINC3, ADPRH, CRISPLD2, TMEM164, FOXO1, CITED2, ATP10D, ENTPD6,
TMEM229B, RP11-217F16.1, SIRT1, JCAD, NUDT16, GSTA4, GRAMD1B, ELAPOR2, TMEM37, WASF1, SFRP5, SMIM3, FOSB, STX2, MRAP, RP11-364B14.3, LRRC8A, MORF4L2, NTS, PWWP3B, ZNF25, RAB20, FDX1, RP11-809N8.5, SDK1,
LINGO2, NKAIN1, TFE3, MTMR2, RP11-155G14.5, TMED5, TRPC3, RP1-229K20.5, KLF6, JUN, PCSK6, CST2, KL, SSX2IP, SCML2P2, ARHGAP42, FLVCR2, KIAA1958, FLNB, UBR3, ACSS3, STOM, RAB8B, EGR1, PPP1R15B,
TMX3, ZNF275, NXPE3, SOCS5, RP11-613M10.8, PRKCA, LCT, MTCO1P39, TRBJ1-6, NPR3, NDFIP1, C1orf141, CSDC2, ABCD3, BMP3, OSMR, RP11-3B12.4, LRAT, HSPB3, NECAB2, SIMC1, UBA1, SUN2, PSD3, PTGES,
ARHGEF6, FGFBP2, WNK3, LDLR, UBE2FP1, P3H2, RP1-206D15.5, DUSP5P1, PRKD1, TDRP, TBL1X, ARHGAP6, CTC-459F4.8, HSD3BP2, PANK3, LHCGR, ACAN, TOX2, LRRC8C, MOCOS, WDR82P2, PAPSS2, PTPRG, ADAMTS1, PTTG1IP,
RP11-446H18.1, IDI1, CBFB, EPS8, COL4A2, AASS, ARL6IP1, CELA2B, KCTD3, CYP19A1, AC110754.3, LL0XNC01-37G1.2, HS3ST1, ANKRD22, TCAF1P1, SEC23A, ARFGAP3, MAN2A1, COL4A1, SNRPGP14, ANO6, RP11-498D10.8, USO1, EXOC6B, ARRDC4
